Relations of Saccharomyces cerevisiae DIA4 in curated interaction databases, through Pathway Commons

DIA4 interacts with CCR4 (BioGRID) [PMID 29158339]; NUF2 (BioGRID) [PMID 22875988]; SPC24 (BioGRID) [PMID 22875988]; SPC25 (BioGRID) [PMID 22875988]; SSA1 (IntAct) [PMID 19536198]; SSA2 (IntAct) [PMID 19536198]; UTP18 (IntAct/BioGRID) [PMID 11805826, 16429126].